esophagus adenocarcinoma
Rattus norvegicus, Rat Genome Database disease ontology annotations

An esophageal carcinoma that derives from epithelial cells of glandular origin.

Identifier: DOID:4914
Synonyms: adenocarcinoma of esophagus; esophageal adenocarcinoma; oesophageal adenocarcinoma
Parent terms: is a esophageal carcinoma; is a adenocarcinoma; is a Esophageal Neoplasms
Child terms with annotated genes: Barrett's adenocarcinoma (3)
Evidence codes: IDA direct assay; IEP expression pattern; IMP mutant phenotype; ISO sequence orthology

Genes annotated directly (50):
- Abl1 (ABL proto-oncogene 1, non-receptor tyrosine kinase): onset, ISO PMID:21472143
- Arid1a (AT-rich interaction domain 1A): ISO from CTD PMID:23525077 | disease progression, ISO PMID:31906887
- Barx1 (BARX homeobox 1): ISO from CTD PMID:24121790
- Bcl2 (BCL2, apoptosis regulator): onset, ISO PMID:21472143
- Becn1 (beclin 1): IEP PMID:22301112
- Birc3 (baculoviral IAP repeat-containing 3): treatment, ISO PMID:26291056
- Casp8 (caspase 8): onset, ISO PMID:21472143
- Cdc5l (cell division cycle 5-like): disease progression, ISO PMID:15725809
- Cdkn2a (cyclin-dependent kinase inhibitor 2A): ISO from CTD PMID:23525077
- Crtc1 (CREB regulated transcription coactivator 1): ISO from CTD PMID:24121790
- Ctsb (cathepsin B): ISO PMID:9770500
- Cyp19a1 (cytochrome P450, family 19, subfamily a, polypeptide 1): onset, ISO PMID:21472143
- Cyp24a1 (cytochrome P450, family 24, subfamily a, polypeptide 1): treatment, ISO PMID:30187205
- Dock2 (dedicator of cytokinesis 2): ISO from CTD PMID:23525077
- Elmo1 (engulfment and cell motility 1): ISO from CTD PMID:23525077
- Emx2 (empty spiracles homeobox 2): ISO PMID:31432154
- Ercc1 (ERCC excision repair 1, endonuclease non-catalytic subunit): susceptibility, ISO PMID:18478337
- Fas (Fas cell surface death receptor): ISO PMID:10340890
- Foxa1 (forkhead box A1): ISO PMID:12234996
- Foxp1 (forkhead box P1): ISO from CTD PMID:24121790; ISO PMID:26383589
- Ghrl (ghrelin and obestatin prepropeptide): onset, ISO PMID:21472143
- Gpx3 (glutathione peroxidase 3): susceptibility, ISO PMID:22715394
- Grb7 (growth factor receptor bound protein 7): exacerbates, ISO PMID:32737994 | treatment, ISO PMID:31809243
- Gstm1 (glutathione S-transferase mu 1): ISO PMID:17064856
- Gstt1 (glutathione S-transferase theta 1): ISO PMID:17064856
- Kdr (kinase insert domain receptor): onset, ISO PMID:21472143
- Mir21 (microRNA 21): disease progression, ISO PMID:26481465
- Mmp1 (matrix metallopeptidase 1): susceptibility, ISO PMID:19321798
- Mmp12 (matrix metallopeptidase 12): ISO PMID:19321798
- Mmp14 (matrix metallopeptidase 14): onset, ISO PMID:21472143
- Mmp3 (matrix metallopeptidase 3): ISO PMID:19321798
- Mmp9 (matrix metallopeptidase 9): ISO PMID:25562781
- Nell1 (neural EGFL like 1): ISO from CTD PMID:17452981
- Nos3 (nitric oxide synthase 3): onset, ISO PMID:21472143
- Pik3ca (phosphatidylinositol-4,5-bisphosphate 3-kinase, catalytic subunit alpha): ISO from CTD PMID:23525077
- Ptger2 (prostaglandin E receptor 2): IEP PMID:22165968
- Ptger3 (prostaglandin E receptor 3): IEP PMID:22165968
- Ptger4 (prostaglandin E receptor 4): IEP PMID:22165968
- Ptges (prostaglandin E synthase): IEP PMID:22165968
- Ptgs1 (prostaglandin-endoperoxide synthase 1): IEP PMID:22165968
- Ptgs2 (prostaglandin-endoperoxide synthase 2): IEP PMID:22165968; ISO from CTD PMID:12507933 | disease progression, ISO PMID:12055587
- Slc22a18 (solute carrier family 22, member 18): disease progression, ISO PMID:23243219
- Smad4 (SMAD family member 4): ISO from CTD PMID:23525077
- Smo (smoothened, frizzled class receptor): treatment, IMP PMID:23108119
- Sod2 (superoxide dismutase 2): IDA PMID:17785574
- Spart (spartin): ISO from CTD PMID:23525077
- Tlr4 (toll-like receptor 4): ISO from CTD PMID:23525077
- Tnfrsf10b (TNF receptor superfamily member 10b): onset, ISO PMID:21472143
- Tp53 (tumor protein p53): ISO from CTD PMID:23525077
- Vdr (vitamin D receptor): disease progression, ISO PMID:24951052 | susceptibility, ISO PMID:25910066

Further genes annotated to more specific terms (2):
- Cyp26a1 (cytochrome P450, family 26, subfamily a, polypeptide 1)
- Gpx7 (glutathione peroxidase 7)
